Organism: Xenopus tropicalis
Source: Alliance of Genome Resources disease annotations
Evidence codes: IEA electronic annotation

Associated genes (1):
- nup54 (nucleoporin 54kDa): implicated via orthology, IEA based on NUP54 (Hsa)

Disease: dystonia 37, early-onset with striatal lesions
A dystonia characterized by the onset of progressive dystonia, dysphagia, and choreoathetosis in the first months or years of life that has material basis in homozygous or compound heterozygous mutations in the NUP54 gene on chromosome 4q21.
Identifier: DOID:0060956
Synonyms: DYT37
Parent terms: is a autosomal recessive disease; is a dystonia
